Set: TG(18:3(9Z,12Z,15Z)/18:2(9Z,12Z)/22:5(7Z,10Z,13Z,16Z,19Z))[iso6]
Species: Homo sapiens
Database: Harmonizome dataset HMDB Metabolites of Enzymes
Link: http://www.hmdb.ca/metabolites/HMDB10509
Set type: metabolite
Association: protein-metabolite associations by manual literature curation
Measurement: association by literature curation

Genes (26):
MOGAT2, PNLIP, P4HB, PNPLA2, PLB1, PNPLA4, CEL, MOGAT1, MGLL, APOC2, PNPLA3, PNLIPRP3, LIPG, GPAT3, LPL, MOGAT3, CES1, DGAT2, LIPF, MTTP, PLIN4, PNLIPRP2, LIPC, PNLIPRP1, LIPE,
DGAT1
